Relations of Homo sapiens RANBP17 in curated interaction databases, through Pathway Commons

RANBP17 interacts with ACTA2 (BioGRID) [PMID 33961781]; CHRAC1 (BioGRID) [PMID 33961781]; EEF1A2 (BioGRID) [PMID 33961781]; GYPB (IntAct/BioGRID) [PMID 28514442, 33961781]; HMGA2 (BioGRID) [PMID 33961781]; HNRNPL (BioGRID) [PMID 28611215]; MOV10 (BioGRID) [PMID 22658674]; MUL1 (BioGRID) [PMID 33961781]; NPTN (BioGRID) [PMID 33961781]; NXF1 (BioGRID) [PMID 22658674]; PRKN (BioGRID) [PMID 35256949]; PSPC1 (BioGRID) [PMID 22939629]; SCAI (BioGRID) [PMID 22939629]; TCERG1 (BioGRID) [PMID 35271311]; TRAPPC5 (BioGRID) [PMID 22939629]; VPS11 (BioGRID) [PMID 22939629]; XPO6 (BioGRID) [PMID 22939629]; XPO7 (BioGRID) [PMID 33961781, 35271311].